# B cell apoptotic process (GO:0001783)

Organism: Rattus norvegicus
Source: miEAA, GO Annotations indirect mature

microRNAs (8):
rno-miR-34a-5p rno-miR-210-5p rno-miR-29a-3p rno-miR-18a-5p rno-miR-1-3p rno-let-7a-5p rno-miR-15b-5p rno-miR-16-5p
